Organism: Candida albicans SC5314
Source: Candida Genome Database phenotype annotations

Genes whose perturbation gives this phenotype (1):
- MRS4 (Fe(2+) transporter): null, homozygous diploid, classical genetics, no significant difference in fraction of carbon used for fermentation PMID:37432019

Phenotype: fermentative metabolism: normal
Growth with energy derived from fermentation; growth on a fermentable carbon source such as glucose.
